ZNF84 (zinc finger protein 84)
Homo sapiens, ChEA3 tissue library, other lower GI

Content: genes co-expressed with the factor in samples of this tissue

Co-expressed genes (300):
TIA1, CPSF6, XPO1, DMTF1, THOC1, SMC6, MATR3, RBM26, SMARCAD1, CCDC14, ZNF354C, DDX17, SF3B1, HECTD2, BCLAF1, CEP85L, ZDHHC17, TOP2B, ZNF510, ZNF300, RFX3, CASD1, EFCAB7, ZMYM2, MIB1,
ZNF37BP, SFPQ, ALG10B, PTAR1, WDR35, ZNF248, MTX3, TRIM33, OXR1, ZFYVE16, TAS2R20, CHML, CLK4, ZNF736, FUBP1, PCNX4, ADAM22, DPY19L2P1, N4BP2L2, RCBTB2, ZNF117, RBAK, PRKD3, MARCHF7, MBTD1,
SMAD4, ZBED8, PTBP2, ZNF594, G2E3, TMEM106B, IFT80, DZIP3, ZNF441, ZNF709, INTS6L, TIGD7, GPBP1, GOPC, ZNF638, POLI, EPM2AIP1, ZNF107, TASOR, SLC25A36, KLHL7, ZNF711, SP3, SPIN1, TRIM23,
PAN3, CDH12P2, FAM13B, ZNF780B, ATF2, SLC39A10, ZFP28, ZNF680, SMAD5, ZNF254, HAUS6, MON2, ZNF443, ZNF146, RNF138, ZFP1, TAS2R14, TUT4, SRSF10, ZNF207, PPIP5K2, UBA6, KANSL1L, GNPDA2, CEP95,
ZNF721, ZBTB44, HP1BP3, CARF, HLTF, ZFP62, HACE1, ATRX, FANCL, SNX14, AKAP11, GPR180, NUP54, ZMYM1, NKTR, YTHDC2, SMARCA5, ASB4, ZNF17, ZNF678, USP37, UBE3A, DCAF16, INPP5F, POT1,
TUBE1, ZBTB41, KATNAL1, FGFR1OP2, FIGNL1, ZC3H11A, CHIC1, BMI1, PTPN4, PABPC4L, FBXO11, SUV39H2, WDR36, ABCA11P, ZBTB33, MAP4K3, ZNF334, IQCB1, TCF12, WDR5B, IPO11, TENT2, XPO4, ZNF24, RUFY2,
NEDD1, ZBTB1, MAP3K7, PDE7A, CRYZP1, ZBTB26, G3BP1, NHLRC2, MSANTD2, MYSM1, ZNF624, SLC25A40, CGGBP1, TMEM168, ZNF655, ZNF33A, TTC14, SENP6, PCMTD2, MINDY3, GPR137C, RANBP6, ETAA1, MFN1, MANEA,
ANGEL2, FBXO3, ZNF12, ZNF181, GEN1, ICE2, TRAPPC13, ZBED5, PCMTD1, ZBTB11, DPY19L2, DCAF17, PPM1L, NUP58, PCM1, RASA1, SPIN3, CCNJ, INTS2, ZNF644, RPRD1A, CBR4, ZNF184, ZNF260, MRE11,
KLHL9, PDE6C, IMPACT, FANCM, SCAF11, WSB1, ZNF326, NUDT21, OSBPL8, NFYB, SYNCRIP, LTN1, DIMT1, ZNF25, B3GALNT1, ZNF420, MAP4K5, DHX36, VPS54, DPY19L3, MAP3K1, ZNF781, PCDHB12, ZNF182, ZNF195,
AGL, NUFIP2, ZNF92, QKI, LRP6, BRAF, AEBP2, DDX6, PHF6, ST6GAL2, CLOCK, BIVM, LECT2, CBFB, ERGIC2, ZNF286A, DHX15, APPBP2, ELMOD2, FAM76B, SLC35A5, MSL2, GGNBP1, RANBP2, RBBP4,
AC007000.10, RUFY3, DCUN1D4, PIGN, FNBP1L, MICU3, TMEM123, NUDT13, TMED8, CHD1, CNOT7, ZNF112, RPE, ZNF627, TRA2B, DIS3, AACSP1, C18orf54, LZTFL1, SCFD1, SPAG9, SPATA6, ZNF41, CLHC1, RASA2,
USP33, RNF146, GABPA, BRWD1, PUS7L, RMP64, NSD3, SESN3, RCOR3, ERI1, FKTN, CEP120, RP11-192M23.1, APPL1, NFYA, RBBP9, DNAJB14, CAPN7, FASTKD2, MPHOSPH9, C2CD5, LONRF1, RB1, CMTR2, FRS2
